idiopathic scoliosis
Mus musculus, Alliance of Genome Resources disease annotations

A scoliosis with no known cause.

Identifier: DOID:0060250
Parent terms: is a scoliosis
Evidence codes: IEA electronic annotation; TAS traceable author statement

Associated genes (19):
- Adgrg6 (adhesion G protein-coupled receptor G6): implicated, TAS (Adgrg6<tm1Arte>) PMID:25954032; TAS (Adgrg6<tm1Arte>) PMID:34318745
- Dnaaf1 (dynein, axonemal assembly factor 1): implicated via orthology, IEA based on dnaaf1 (Dre)
- Dnah10 (dynein, axonemal, heavy chain 10): implicated via orthology, IEA based on dnah10 (Dre)
- Dpy19l1 (dpy-19 like C-mannosyltransferase 1): implicated via orthology, IEA based on dpy19l1l (Dre)
- Dpy19l2 (dpy-19 like 2): implicated via orthology, IEA based on dpy19l1l (Dre)
- Katnb1 (katanin p80 (WD40-containing) subunit B 1): implicated via orthology, IEA based on katnb1 (Dre)
- Kif6 (kinesin family member 6): implicated via orthology, IEA based on kif6 (Dre)
- Kif7 (kinesin family member 7): implicated via orthology, IEA based on kif7 (Dre)
- Mbtps1 (membrane-bound transcription factor peptidase, site 1): implicated, TAS (Mbtps1<tm1Jdh>) PMID:29437042
- Odad3 (outer dynein arm docking complex subunit 3): implicated via orthology, IEA based on odad3 (Dre)
- Ppp2r3d (protein phosphatase 2 (formerly 2A), regulatory subunit B'', delta): implicated via orthology, IEA based on ppp2r3b (Dre)
- Prmt5 (protein arginine N-methyltransferase 5): implicated, TAS (Prmt5<tm2c(EUCOMM)Wtsi>) PMID:31848143
- Ptk7 (PTK7 protein tyrosine kinase 7): implicated via orthology, IEA based on ptk7a (Dre)
- Ptpn11 (protein tyrosine phosphatase, non-receptor type 11): implicated, TAS (Ptpn11<tm1Gsf>) PMID:23873233
- Runx3 (runt related transcription factor 3): implicated, TAS (Runx3<tm3Yg>) PMID:28829946; TAS (Runx3<tm1Yg>) PMID:28829946
- Slc39a8 (solute carrier family 39 (metal ion transporter), member 8): implicated via orthology, IEA based on slc39a8 (Dre)
- Slc6a9 (solute carrier family 6 (neurotransmitter transporter, glycine), member 9): implicated via orthology, IEA based on SLC6A9 (Hsa), slc6a9 (Dre)
- Sspo (SCO-spondin): implicated via orthology, IEA based on sspo (Dre)
- Zmynd10 (zinc finger, MYND domain containing 10): implicated via orthology, IEA based on zmynd10 (Dre)
